Organism: Homo sapiens
Source: ChEA3 tissue library, fibroblast
Content: genes co-expressed with the factor in samples of this tissue

Co-expressed genes (300):
SPATA4, RSKR, BTBD7P1, CD226, KLHL30, SPATA17, CACNA1A, LRRC4C, RP11-334E6.2, MARVELD3, ERBB3, FBXL17, FAM184B, SLITRK4, RNF122, LLNLF-187D8.1, MOGAT3, AC000367.1, RP11-44M6.3, PRCP, U2AF1L4, AMER3, MIX23, LIPH, ARID3A,
TNFRSF25, PLD5, PPM1N, CNKSR2, ZNF268, SULT1A1, RP5-994D16.11, UBTFL9, TRIM72, TIMM50, SHROOM1, GDPGP1, DNASE1, NOG, ZNF397, ARHGEF26, IL5RA, STK31, BCDIN3D, GJD2, DPP6, STRIP2, FGF12, LANCL3, EFR3B,
PDE11A, HTATSF1P1, CFAP157, ZDHHC15, RSRC1, ITPRIPL1, LYPD4, LRRC37A, RBFOX3, PCDHB1, ZC2HC1C, PER2, C16orf54, KIAA1210, MTHFD2P1, RAB12, EEF1A1P31, HIF3A, SLC26A4, KCNJ3, MIA2, HDHD3, DCUN1D3, CTD-2299E8.1, MRPS23,
ZNF578, METTL16, RP11-451G4.2, GRIN2A, PPIL6, XKR4, RP11-93O17.2, TRIM41, SLC35F1, HOMER2, CADPS, TIPE1, HNRNPA1P40, TOX4, ZBTB20, SDC3, RGS9, PTAFR, EYA1, ZSWIM1, HMGN1P14, TTC39C, ADNP, ZNF333, SCUBE1,
FAM124A, HNRNPA1P54, SHOX, CACNA1E, FILIP1, GPLD1, EMX2, RAD52, CCR4, RBM22P2, COMMD4, PCDH17, RP11-503N18.5, USF1, RP11-111M22.2, NOX4, SLC3A1, PIGX, RP11-113I24.1, RHD, GPR35, C10orf67, ZNF652, KXD1, PGBD4,
TNFRSF13C, ZNF320, SCYL3, CACNA1D, OR7E126P, RP1-34L19.1, CNR2, MS4A10, STAG2, LTB4R, ZNF70, KHDRBS2, CELF4, KCNMB1, PPARA, CASZ1, BPNT1, RHOXF2B, FFAR2, SLITRK5, VAMP2, SLC29A4, ADH6, BTBD9, GABBR2,
RP3-455H14.1, KSR2, PAX1, PCNX2, ZNG1E, SYT14, AC091493.1, PTGIR, RPSAP48, LMO3, RP11-38O23.4, RRN3P3, SPINT2, MPZL3, SLC25A48, RP4-569D19.5, FGF8, FCGR2A, GPR83, SUZ12P1, KCNJ15, FADS3, FMR1, DAW1, SCN2B,
GPR85, RP11-154D6.2, SSH1, HAUS5, DAAM1, GRM3, ELAVL4, CCDC180, PIAS2, MYOG, NPAS3, PCDH9, MDGA2, CCNL1, COL19A1, ZNF527, GCNT3, EFCAB11, ZNF546, ZNF66, BAP1, CDKL1, PRRT2, SFI1, CT55,
CADM2, KLLN, SIX3, CCNC, SP110, ZNF570, DRD2, MMACHC, MAFF, ANKRD13D, RPS3AP46, CD3G, MACC1, FAM110B, DCLRE1C, ELAVL3, PDGFA, ZNF100, CEP152, ZNF891, SLC17A8, RP11-43P5.1, ERCC4, ZNF414, HNRNPKP5,
VRK3, FGF18, RP11-480O10.2, NKX3-1, RP11-820K3.2, MS4A2, PRRG3, ACSF3, GPATCH2, HEPACAM, PDZD7, LRP2, PLEKHA3, MAGEE2, BTN3A2, MEMO1, GPALPP1, RP11-473P24.2, ITGAX, RAD51C, ZNF26, RIPOR2, EMP2, TIAL1, CSMD1,
RAB2B, CAMK2B, THRB, BMPR1B, LGI1, SEC63P2, DR1, NEUROD1, DLX6, CHST6, RNASEH2B, PCDHA5, SRCIN1, DNMT3A, POU2F3, GFOD1, STXBP4, RP11-286N22.8, SLC60A2P1, PARD6B, PHF24, TRIML2, TRPM4, SERAC1, TMEM68,
NIFKP4, ZYG11A, BCORP1, SLITRK1, CTD-2013N17.1, METTL2A, CEBPZOS, CRPPA, FAM234B, B3GAT2, AP3B2, DOK2, MYH7B, ABCD4, UBBP3, DENND4A, KBTBD7, HNRNPA1P53, TNIP3, BIRC3, RP11-680E19.1, LIN52, AC083899.1, STARD9, GCM1

Transcription factor: ZNF280B (zinc finger protein 280B)
